GO term: lysyl-tRNA aminoacylation
Species: Drosophila melanogaster
Database: Gene Ontology annotations
Description: The process of coupling lysine to lysyl-tRNA, catalyzed by lysyl-tRNA synthetase. The lysyl-tRNA synthetase is a class-II synthetase. The activated amino acid is transferred to the 3'-OH group of a lysine-accetping tRNA.
Identifier: GO:0006430
Parent terms: is a tRNA aminoacylation for protein translation
Aspect: biological process
Evidence codes: IBA biological aspect of ancestor; IEA electronic annotation; TAS traceable author statement

Genes annotated directly (1):
- LysRS (Lysyl-tRNA synthetase): involved in, TAS PMID:26761199; IEA; IBA
